proton transmembrane transport
Candida albicans SC5314, Gene Ontology annotations

The directed movement of a proton across a membrane.

Identifier: GO:1902600
Synonyms: hydrogen ion transmembrane transport; hydrogen transmembrane transport
Parent terms: is a monoatomic cation transmembrane transport
Child terms with annotated genes: energy coupled proton transmembrane transport, against electrochemical gradient (3); proton export across plasma membrane (2)
Aspect: biological process
Evidence codes: IBA biological aspect of ancestor; IEA electronic annotation

Genes annotated directly (2):
- PMA1 (H(+)-exporting P2-type ATPase): involved in, IBA
- CAALFM_C301680CA (uncharacterized protein): involved in, IBA

Genes annotated directly: acts upstream of or within, IEA (15):
ATP2, VMA5, VMA7, CUP5, VMA10, VMA6, CNH1, ATP9, CAALFM_C113280CA, STV1, ATP1, VPH1, VMA13, VMA11, NHX1

Genes annotated directly: acts upstream of or within, IEA | involved in, IBA (4):
- CAALFM_C110750CA (H(+)-transporting V0 sector ATPase subunit e)
- TFP1 (H(+)-transporting V1 sector ATPase subunit A)
- VMA2 (H(+)-transporting V1 sector ATPase subunit B)
- VMA4 (H(+)-transporting V1 sector ATPase subunit E)

Further genes annotated to more specific terms (3):
FESUR1, NAD5, NAD4
